GO term: dsRNA transport
Species: Caenorhabditis elegans
Database: Gene Ontology annotations
Description: The directed movement of dsRNA, double-stranded ribonucleic acid, into, out of or within a cell, or between cells, by means of some agent such as a transporter or pore.
Identifier: GO:0033227
Parent terms: is a RNA transport
Aspect: biological process
Evidence codes: IDA direct assay; IMP mutant phenotype

Genes annotated directly (1):
- sid-1 (Systemic RNA interference defective protein 1): involved in, IDA PMID:12970568; IMP PMID:12970568
